axon guidance (GO:0007411)
Caenorhabditis elegans, WormEnrichr library GO Biological Process AutoRIF Predicted zscore

Set type: genes predicted for the term from their co-expression with genes already linked to it

Genes (200):
zfh-2, cpna-5, unc-83, unc-36, toe-4, mab-20, mig-15, lin-17, egl-19, W01C8.5, let-526, C29H12.6, dlg-1, nsy-1, ftt-2, madd-2, cbp-1, F42C5.9, jph-1, lin-59, ten-1, lrk-1, ptp-1, Y39G10AR.11, nlr-1,
Y67D8C.9, attf-4, unc-51, tag-278, F11D5.1, fln-2, W03G11.4, unc-6, max-1, acy-1, C06B8.7, cdh-9, fmil-1, rga-2, fmi-1, hlb-1, spc-1, apl-1, F38B6.6, W06H8.6, che-3, rsf-1, gogo-1, jac-1, F26F12.3,
unc-16, syd-9, dep-1, lad-2, jmjd-3.1, F54C8.6, F28E10.1, rig-3, F46H5.4, ncam-1, ttx-1, F32B5.7, chd-7, ddr-2, F25F8.1, chts-1, unc-5, egl-46, mig-10, dgk-1, apa-2, Y73F8A.5, tln-1, C14A11.2, din-1,
sdn-1, ptp-3, nab-1, ddr-1, unc-10, dex-1, cdh-1, tol-1, zfp-1, scd-1, syd-1, unc-115, hst-3.2, aex-3, unc-41, ctbp-1, crb-1, exc-7, gid-2, egl-30, toca-1, F33G12.6, frm-3, unc-53, magi-1,
lin-14, myrf-2, unc-70, dip-2, daf-3, afd-1, unc-73, slo-1, F54E4.3, C02B10.3, F43B10.1, sup-37, ebax-1, jnk-1, ajm-1, B0198.3, ptrn-1, bam-2, zag-1, sax-3, lrch-1, dpy-21, inx-1, sup-12, F14B4.1,
osg-1, Y64G10A.7, sad-1, kpc-1, wdfy-3, zoo-1, cfi-1, ttyh-1, ttbk-7, daf-19, dgn-1, C11E4.6, plc-1, K09F5.6, nrx-1, Y54G2A.26, grdn-1, rpm-1, unc-33, aat-3, ncx-3, F52G3.1, dys-1, T28D6.4, alg-1,
F10E7.9, syd-2, unc-79, ceh-20, Y97E10AR.1, ephx-1, mig-38, pha-4, lgl-1, F10G8.8, sma-9, hbl-1, mapk-15, unc-2, agr-1, shn-1, syg-1, R03H10.2, clc-8, igcm-1, C35E7.4, rrc-1, gpb-1, syg-2, ldb-1,
lron-11, plx-2, mpz-1, unc-44, egl-44, mig-39, eri-12, ceh-6, Y43F8C.3, rga-9, cam-1, cdh-3, F47G4.4, rig-1, bug-1, set-19, F53B3.5, vab-15, atgp-1, gap-2, ZK287.1, vab-3, klc-2, F07A5.4, miz-1
